microRNA set: NLS-bearing protein import into nucleus (GO:0006607)
Species: Mus musculus
Database: miEAA, GO Annotations indirect mature

microRNAs (12):
mmu-let-7b-5p, mmu-miR-136-5p, mmu-miR-15a-5p, mmu-miR-17-5p, mmu-miR-223-3p, mmu-miR-26a-5p, mmu-miR-26b-5p, mmu-miR-297a-5p, mmu-miR-3065-5p, mmu-miR-30e-5p, mmu-miR-340-5p, mmu-miR-7b-5p
